Organism: Schizosaccharomyces pombe
Source: PomBase single-locus phenotype annotations

Genes whose perturbation gives this phenotype (3):
- lsm1 (mRNA-decapping complex subunit Lsm1): lsm1delta (deletion, Co-immunoprecipitation experiment) PMID:28031482
- mei3 (meiosis inducing protein Mei3;protein Mei3): mei3delta (deletion, microscopy) PMID:41298081
- pdc2 (topoisomerase II-associated deadenylation-dependent mRNA-decapping factor): pdc2delta (deletion, Co-immunoprecipitation experiment) PMID:28031482; pdc2-(DelC) (partial_amino_acid_deletion, Not assayed or wild type, Co-immunoprecipitation experiment) PMID:28031482

Phenotype: decreased protein localization to P-bodies
A cell phenotype observed in the vegetative growth phase of the life cycle in which the localization of a protein to P-bodies is decreased.
Identifier: FYPO:0005992
Synonyms: decreased protein localisation to P-bodies; decreased protein localization to cytoplasmic P-bodies; decreased protein localization to P-bodies during vegetative growth; decreased protein localization to P-body; reduced protein localization to P-bodies
Parent terms: is a abnormal protein localization during vegetative growth
